Organism: Rattus norvegicus
Source: Gene Ontology annotations
Aspect: cellular component
Evidence codes: IBA biological aspect of ancestor; IEA electronic annotation; ISO sequence orthology; ISS sequence or structural similarity

Genes annotated directly (11):
- Kctd10 (potassium channel tetramerization domain containing 10): part of, ISS; IBA
- Enc1 (ectodermal-neural cortex 1): part of, IBA; IEA; ISO
- Pef1 (penta-EF hand domain containing 1): part of, ISS; ISO
- Klhl7 (kelch-like family member 7): part of, IEA; ISS; IBA; ISO
- Kctd17 (potassium channel tetramerization domain containing 17): part of, IBA; IEA; ISO
- Armc5 (armadillo repeat containing 5): part of, ISS; IEA; ISO
- Klhl15 (kelch-like family member 15): colocalizes with, ISS; IEA | part of, IEA; IBA; ISO
- Klhl22 (kelch-like family member 22): part of, IEA; ISS; IBA; ISO
- Depdc5 (DEP domain containing 5, GATOR1 subcomplex subunit): colocalizes with, IEA | part of, ISO
- Pdcd6 (programmed cell death 6): part of, ISS; IEA; ISO
- Katna1 (katanin catalytic subunit A1): part of, ISS

Genes annotated directly: part of, IBA (20):
Ccin, Elob, Elobl9, ENSRNOG00000066836, Kbtbd12, Kbtbd3, Kctd2, Kctd5, Klhl10, Klhl11, Klhl17, Klhl23, Klhl28, Klhl29, Klhl30, Klhl36, Klhl38, Klhl4, Klhl6, LOC134480734

Genes annotated directly: part of, ISO (11):
- Rbx1 (ring-box 1)
- Arih1
- Zswim8 (zinc finger, SWIM-type containing 8)
- Gan (gigaxonin)
- Spop (speckle type BTB/POZ protein)
- Rhobtb2 (Rho-related BTB domain containing 2)
- Kctd13 (potassium channel tetramerization domain containing 13)
- Spopl (speckle type BTB/POZ protein like)
- Lztr1 (leucine zipper like post translational regulator 1)
- Kbtbd6 (kelch repeat and BTB domain containing 6)
- Klhl8 (kelch-like family member 8)

Genes annotated directly: part of, IEA; ISO (4):
Klhl42, Klhl9, Klhl13, Glmn

Genes annotated directly: part of, IBA; ISO (4):
- Kbtbd2 (kelch repeat and BTB domain containing 2)
- Kbtbd7 (kelch repeat and BTB domain containing 7)
- Klhl40 (kelch-like family member 40)
- Klhl41 (kelch-like family member 41)

Genes annotated directly: part of, ISS; IBA; IEA; ISO (6):
- Klhl20 (kelch-like family member 20)
- Klhl21 (kelch-like family member 21)
- Klhl24 (kelch-like family member 24)
- Tnfaip1 (TNF alpha induced protein 1)
- Cul3 (cullin 3)
- Klhl25 (kelch-like family member 25)

Genes annotated directly: part of, ISS; IBA; ISO (5):
- Kbtbd8 (kelch repeat and BTB domain containing 8)
- Klhl12 (kelch-like family member 12)
- Keap1 (Kelch-like ECH-associated protein 1)
- Klhl3 (kelch-like family member 3)
- Klhl2 (kelch-like family member 2)

GO term: Cul3-RING ubiquitin ligase complex
A ubiquitin ligase complex in which a cullin from the Cul3 subfamily and a RING domain protein form the catalytic core; substrate specificity is conferred by a BTB-domain-containing protein.
Identifier: GO:0031463
Synonyms: BC3B complex; BCR3 complex; CDL3 complex; CRL3 complex; cullin-RING ligase 3
Parent terms: is a cullin-RING ubiquitin ligase complex
